CHiP RCOR2-21632747
Mus musculus, Enrichr library ESCAPE

Study: PMID:21632747
Set type: gene sets from embryonic stem cell studies: binding targets, perturbation responses, interactions and screen hits
Resource: http://www.maayanlab.net/ESCAPE/

Genes (372):
1500011B03Rik, 1600014C23Rik, 1700003H04Rik, 1700047M11Rik, 2210417A02Rik, 2310001K24Rik, 2610005L07Rik, 2900052N01Rik, 4831426I19RIK, 4930563E22Rik, 6820408C15Rik, 9530026P05Rik, A4galt, A630075F10Rik, Aanat, Aasdhppt, Abca3, Actr2, Acyp2, Adad2, Adgre5, Aff1, Aktip, Alox5ap, Ang,
Ankrd6, Ano8, Apbb1ip, Apeh, Apol7a, Apon, Arhgap27, Arhgap5, Arhgef10l, Ark2c, Armc5, Arrdc2, Atcay, Atf7ip2, BC057022, Bcl9, Begain, Bst2, C1qa, C3ar1, C4b, Cacng2, Cacng3, Capn15, Casq2,
Ccdc124, Ccdc57, Ccdc60, Ccnc, Cd37, Cd8a, Cdh3, Cdh4, Cdkn2c, Celf4, Celsr3, Cep70, Cfap45, Chaserr, Chd2, Chd9, Chga, Chgb, Clca4c-ps, Clec10a, Clgn, Clip2, Cnga3, Col18a1, Colgalt1,
Cox16, Cox6c, Crhr1, Crlf2, Cry1, Csrnp1, Ctif, Cux2, Cyb5r4, Cyp2d10, Cyp4f16, D2hgdh, Dclk2, Ddx60, Dgkh, Dido1, Dnah17, Dnah8, Dnmbp, Drd3, Dst, Edem3, Endog, Endov, Erich1,
Esd, Exd1, Fads1, Fam13c, Fbll1, Fbln1, Fbxl16, Fbxo46, Fcgr1, Fcho1, Figla, Foxd3, Foxi3, Ftl2-ps, G530011O06Rik, Galr1, Gdf15, Get1, Ggnbp1, Glt1d1, Gm10046, Gm10789, Gm13611, Gm21978, Gm5089,
Gm5114, Gm5129, Gm5176, Gm5523, Gm6525, Gmcl1, Gnpnat1, Got1, Gpcpd1, Gprin1, Grhpr, Gstt2, Gtf2ird1, Gtf3c6, Gusb, Gys2, Gzmc, Hapln4, Has3, Hhat, Hic1, Hmgb1, Homer3, Hsp90aa1, Ica1l,
Ier2, Ifngr2, Igf2bp2, Igsf21, Il12rb1, Isoc2b, Itpr3, Itsn2, Jup, Kat6a, Kcnk9, Kctd15, Kif13b, Klkb1, Ksr2, L1cam, Lmx1b, LOC100503962, Ly6f, Lypd5, Macroh2a2, Mapk8ip2, Mb21d2, Mc2r, Mcmbp,
Med1, Med24, Mfap2, Micos10, Micu2, Mims1, Mir1192, Mir1962, Mir1981, Mir23a, Mir598, Mir674, Mir684-1, Mllt6, Mms22l, Mtcl1, Mtdh, Mtmr7, Mycn, Mymx, Myo1a, Nat8f4, Nck1, Ncoa3, Ncs1,
Ndufb7, Neurod2, Nfam1, Nid2, Nkx2-5, Nos1, Npas4, Npy1r, Nqo2, Nr1d2, Nsd1, Nsl1, Nsun3, Ntng2, Nudt4, Nufip1, Orc2, Otud7b, Pabpc1, Padi3, Padi4, Parp1, Pcbp1, Pde4a, Pde8a,
Pde9a, Pecr, Pgpep1, Phf21b, Phospho2, Piezo1, Pik3ap1, Pisd-ps2, Pla2g4b, Pla2g4c, Pld1, Pnpla1, Polr1has, Polrmt, Pou5f1, Ppcdc, Ppm1b, Ppp1cc, Ppp1r12c, Prg4, Prkab2, Prrc2b, Try4, Psmb2, Psmd7,
Pxmp2, Pmp22, Qrfp, Rab11a, Rars1, Rbm6, Rbpj, Rc3h2, Rgma, Rigi, Rnf168, Rnf44, Rnu11, Rph3a, Rps19, Rps24, Rrn3, Rrs1, Runx3, Rusc2, Sall1, Sash1, Saxo6, Scamp1, Sdk2, Tdh,
Sema3e, Sema5b, Sez6l, Sfrp2, Sgo2b, Sh3pxd2b, Sh3rf1, Shfl, Siah1a, Sidt1, Sirt1, Slc10a7, Slc12a4, Slc17a9, Slc1a4, Slc25a3, Slc2a1, Slc2a8, Slc31a2, Slc35c1, Slc39a3, Slc5a5, Slc7a1, Smad7, Smarcd1,
Smim17, Smo, Snta1, Sntg1, Sox18, Spaca3, Spmip8, Spock1, Spop, Sppl2c, Src, Srrm3, Stmn3, Stpg1, Sufu, Sulf1, Sulf2, Sumo3, Swsap1, Sytl3, Tas1r3, Tcl1, Terc, Tesmin, Tex14,
Tfap4, Tgif1, Tha1, Timp4, Tjp2, Tle3, Tmprss13, Tmprss6, Tnfsf11, Tnrc6b, Tns4, Tpd52, Tppp3, Trim24, Trim61, Tspan5, Ttc17, Ttc29, Ttc39b, Ttc9b, Ttll12, Ubac2, Unc5a, Usp28, Usp7,
V1rg10, Vangl1, Vim, Vmn1r2, Vmn1r42, Vrk1, Vstm2l, Xpa, Zbtb45, Zbtb7b, Zdhhc11, Zfp268, Zfp326, Zfp335, Zfp423, Zfp532, Zfp600, Zfp689, Zfp709, Zfp951, Zfyve27
